Organism: Mus musculus
Source: Alliance of Genome Resources curated wild-type expression
Aspect: anatomical structure

Genes expressed here (13):
- Wnt1 (WNT family member 1): (TS21, RNA in situ) PMID:9362461
- Bmp7 (bone morphogenetic protein 7): (TS19, RNA in situ) PMID:9187146
- Wwox (WW domain-containing oxidoreductase): (TS20, immunohistochemistry) PMID:15026124
- Apob (apolipoprotein B): (TS23, RNA in situ) PMID:21267068
- Snx5 (sorting nexin 5): (TS23, RNA in situ) PMID:21267068
- Bmp4 (bone morphogenetic protein 4): (TS19, RNA in situ) PMID:9187146
- Bmp5 (bone morphogenetic protein 5): (TS19, RNA in situ) PMID:9187146
- Bmp6 (bone morphogenetic protein 6): (TS19, RNA in situ) PMID:9187146
- Bmp2 (bone morphogenetic protein 2): (TS19, RNA in situ) PMID:9187146
- Shisa6 (shisa family member 6): (TS23, RNA in situ) PMID:21267068
- Msx1 (msh homeobox 1): (TS19, RNA in situ) PMID:1685989
- Crim1 (cysteine rich transmembrane BMP regulator 1): (TS19, RNA in situ) PMID:10642437
- Lrrk2 (leucine-rich repeat kinase 2): (TS24, RNA in situ) PMID:20403420

Further genes annotated to more specific terms (218):
Slc16a12, Slc25a13, Tmtc1, Frem2, Galnt7, Krt18, Lama5, Usp32, Rnaset2b, Iqgap1, Armc2, Eno4, Mir449a, Dnah6, Asb4, Prr32, Wls, Ccdc180, Hdc, Slc31a1, Npnt, Cfap70, Baiap2l1, Drc3, Tpd52l1,
Cfap45, Rnaset2a, Tmem138, Ift122, Serpinb1a, Kdf1, Nek5, Ca12, Mir449c, Mxd3, Alk, Tctn3, Cfap43, Ugt1a7c, Hus1, Tpm1, Cep126, Gsta4, Brme1, Fam161a, Efhc1, Plac9, Tmem254, Mtch1, Pcnx1,
Cd82, Cep152, Slc24a5, Ttr, Cfap65, Cfap126, Slc4a10, Atp11c, Tgfbr3, Lmx1a, Ahcyl2, Efhb, Cxcr2, A2m, Sh3d19, Cyb561, Slc7a10, Pde6c, Mir204, Mir34b, Smpd1, Ccn4, Naga, Kif9, Foxj1,
Ttll5, Dynlt3, Ezr, Bphl, Mllt3, Ndrg2, Cfap44, Gpx7, Nr2f2, Wdpcp, Sgk1, Slc39a12, Lratd2, Lrpap1, Lpl, Mir34c, Slc16a9, Slc5a3, Id1, Enpp2, Pcp4l1, Hydin, Pbxip1, Itpr1, Aqp1,
Cdc40, Rsph4a, Nsun7, Hsp90aa1, Mir448, Fat1, Tmem72, Dnah12, Fech, Dnali1, Dnai4, Col15a1, Slc6a15, Psd2, Cldn2, Slc29a4, Abcg5, Itga8, Dtna, Dnah9, Cfap263, Trp73, Arf6, Dnai3, Serhl,
Smim14, Nbl1, Drc7, Slco1a5, Kif27, Igf2r, Myo5b, Htra1, S100a4, 1700003E16Rik, Slc5a6, Hfe, Npr3, Ugt1a6a, Rsph3a, Myo7a, Plin3, Wdr90, Ccdc40, Ccno, Mlf1, Cfap298, Smim5, Ak9, Col8a1,
Mib2, Prkci, Firre, Plekhg3, Ppp1r9a, Pdgfa, Cfap91, Wfikkn2, Map3k19, Dpyd, Tnfaip8, Dnaja4, Fam81b, Fxyd1, Cdc45, Slc16a10, Mospd1, Fam81a, Pwwp3b, Dusp14, Cd81, Slc4a5, Epb41l4a, Fam167a, Pole2,
Crocc, Notch2, Slc13a4, Col4a1, Acaa2, Hpgd, Slc16a2, Mdfic, Rsph3b, Kank1, Agbl4, Clec10a, Gtf2ird1, Mir449b, Zfp579, Atp1b1, Slco1a4, Lgmn, Syt9, Clybl, Frmpd4, Spint2, Pdlim5, Spa17, Atp11a,
Kif6, Fras1, Rd3, C1qtnf5, Drc1, D430018E03Rik, Matn2, Tekt4, Casp7, Hmgcs2, Phactr2, Sned1, Apod, Slc27a1, Slc4a2, Slc23a2, Plekha4, Myb

Structure: metencephalon roof
Identifier: EMAPA:17259
Parent terms: part of metencephalon
Child terms with annotated genes: metencephalon part of 4th ventricle choroid plexus (224)
